DOPA-Responsive Dystonia
Rattus norvegicus, SMPDB, Enrichment Map gene sets

Identifier: SMP0000486
Note: members projected from human orthologs

Genes (8):
Akr1b1 Cbr1 Dhfr Gch1 Gchfr Pts Qdpr Spr
